nonsyndromic congenital nail disorder 8
Xenopus tropicalis, Alliance of Genome Resources disease annotations

A nonsyndromic congenital nail disorder that is characterized by dystrophy of the toenails only.

Identifier: DOID:0080086
Synonyms: isolated toenail dystrophy; NDNC8
Parent terms: is a autosomal dominant disease; is a nonsyndromic congenital nail disorder
Evidence codes: IEA electronic annotation

Associated genes (1):
- col7a1 (collagen type VII alpha 1 chain): implicated via orthology, IEA based on COL7A1 (Hsa)
